# ZOLEDRONIC ACID

Organism: Homo sapiens
Source: Probes & Drugs

Targets (14):
- BTN3A1 (butyrophilin subfamily 3 member A1): biochemical pActivity 5.91; cellular pActivity 4.37
- BTS1: biochemical pActivity 6.16
- CA12 (carbonic anhydrase 12): biochemical pActivity 6.5
- CA14 (carbonic anhydrase 14): biochemical pActivity 7.04
- CA2 (carbonic anhydrase 2): biochemical pActivity 7.21
- CA9 (carbonic anhydrase 9): biochemical pActivity 5.27
- FDPS (farnesyl diphosphate synthase): inhibitor; biochemical pActivity 8.39; cellular pActivity 7.0; drug target
- GGPS1 (geranylgeranyl diphosphate synthase 1): inhibitor; biochemical pActivity 4.0
- ISPA: biochemical pActivity 5.96
- LMNA (lamin A/C): biochemical pActivity 6.2
- MMP14 (matrix metallopeptidase 14): biochemical pActivity 4.9
- MMP2 (matrix metallopeptidase 2): biochemical pActivity 5.16
- MMP8 (matrix metallopeptidase 8): biochemical pActivity 4.75
- MMP9 (matrix metallopeptidase 9): biochemical pActivity 4.28
